Organism: Danio rerio
Source: ZFIN single-gene phenotypes, by affected structure or process
Aspect: zebrafish anatomy

Genes whose perturbation gives this phenotype (8):
- cdh2 (cadherin 2, type 1, N-cadherin (neuronal)): (shape) cdh2<fr7/fr7> ZDB-PUB-020716-24; (umbonate) cdh2<tj250a/tj250a> ZDB-PUB-970210-17
- ctsba (cathepsin Ba): (decreased distribution) ctsba<p24bdth/+> (TL) ZDB-PUB-160220-5
- def6a (DEF6 guanine nucleotide exchange factor a): (increased width) WT + MO2-def6a ZDB-PUB-111115-2
- gdf3 (growth differentiation factor 3): (increased width) WT + MO2-gdf3 ZDB-PUB-140604-3; (increased width) WT + MO5-gdf3 ZDB-PUB-140604-3
- mib1 (MIB E3 ubiquitin protein ligase 1): (concave) mib1<ta52b/ta52b> ZDB-PUB-970210-17
- neo1a (neogenin 1a): (microtubule mislocalised) AB + MO2-neo1a ZDB-PUB-190811-5; (microtubule disorganized) AB + MO2-neo1a ZDB-PUB-190811-5; (microtubule shortened) AB + MO2-neo1a ZDB-PUB-190811-5; 6 more
- rgma (repulsive guidance molecule BMP co-receptor a): (neuroepithelial cell circular) AB + CRISPR1-rgma + CRISPR2-rgma ZDB-PUB-190811-5; (microtubule shortened) AB + MO2-rgma ZDB-PUB-190811-5; (microtubule disorganized) AB + MO2-rgma ZDB-PUB-190811-5; 6 more
- setdb2 (SET domain bifurcated histone lysine methyltransferase 2): (increased width) WT + MO1-setdb2 ZDB-PUB-140604-3

Further genes annotated to more specific terms (8):
hoxb1a, hoxb1b, sinup, spry4, hsbp1b, egr2b, hnf1ba, znf703

Phenotype: hindbrain neural keel
Portion of posterior neural keel that gives rise to the hindbrain neural rod.
Identifier: ZFA:0007029
Parent terms: is a anatomical entity; is a portion of tissue; part of posterior neural keel
Child terms with annotated genes: presumptive rhombomere 2 (1); presumptive rhombomere 6 (1); presumptive rhombomere 5 (5); presumptive rhombomere 4 (3); presumptive rhombomere 3 (7)
